intestinal disease
Caenorhabditis elegans, Alliance of Genome Resources disease annotations

A gastrointestinal system disease that is located in the intestine.

Identifier: DOID:5295
Synonyms: intestinal diseases
Parent terms: is a gastrointestinal system disease
Child terms with annotated genes: inflammatory bowel disease (165); intestinal schistosomiasis (9); sitosterolemia (2); enterokinase deficiency (1); intestinal atresia (7); short bowel syndrome (1); protein-losing enteropathy (1); rectal disease (484); cecal disease (1); Peutz-Jeghers syndrome (1); duodenum disease (82); colonic disease (508); Cronkhite-Canada syndrome (24); diverticulitis (1); intestinal obstruction (81); Ileal Diseases (2); Intestinal Neoplasms (415); Enterocolitis (7); Malabsorption Syndromes (45); Enteritis (2); bowel dysfunction (5)
Further genes annotated only to more specific terms: 726
Evidence codes: IEA electronic annotation

Associated genes (13):
- apr-1 (Adenomatous polyposis coli protein;Adenomatous polyposis coli protein-related protein 1): implicated via orthology, IEA based on Apc (Rno)
- argn-1 (Arginase): marker via orthology, IEA based on Arg1 (Rno)
- cat-4 (GTP cyclohydrolase 1): marker via orthology, IEA based on Gch1 (Rno)
- ced-3 (Cell death protein 3 subunit p17): marker via orthology, IEA based on Casp3 (Rno)
- ced-9 (Apoptosis regulator ced-9): implicated via orthology, IEA based on Bcl2 (Rno)
- F25D1.3 (Interleukin-17): marker via orthology, IEA based on Il17f (Rno)
- mlt-7 (Peroxidase mlt-7 light chain): marker via orthology, IEA based on Mpo (Rno)
- pat-3 (Integrin beta pat-3): implicated via orthology, IEA based on ITGB2 (Hsa)
- skpo-1 (Peroxidase skpo-1): marker via orthology, IEA based on Mpo (Rno)
- skpo-2 (peroxidase): marker via orthology, IEA based on Mpo (Rno)
- sma-6 (Serine/threonine-protein kinase receptor sma-6): implicated via orthology, IEA based on BMPR1A (Hsa)
- sod-2 (Superoxide dismutase): implicated via orthology, IEA based on Sod2 (Rno)
- sod-3 (Superoxide dismutase): implicated via orthology, IEA based on Sod2 (Rno)
